GO term: regulation of smooth muscle cell migration
Species: Mus musculus
Database: Gene Ontology annotations
Description: Any process that modulates the frequency, rate or extent of smooth muscle cell migration.
Identifier: GO:0014910
Parent terms: is a regulation of cell migration
Regulates: regulates smooth muscle cell migration
Child terms with annotated genes: positive regulation of smooth muscle cell migration (73); negative regulation of smooth muscle cell migration (35); regulation of smooth muscle cell chemotaxis (9); regulation of vascular associated smooth muscle cell migration (41)
Aspect: biological process
Evidence codes: IEA electronic annotation; IMP mutant phenotype; ISO sequence orthology; ISS sequence or structural similarity

Genes annotated directly (7):
- Tacr1 (tachykinin receptor 1): involved in, ISO; IEA
- Sorl1 (sortilin-related receptor, LDLR class A repeats-containing): involved in, IEA; ISO
- Ace (angiotensin I converting enzyme): involved in, ISO
- Pdgfa (platelet derived growth factor, alpha): involved in, ISS; IEA; ISO
- Plxna1 (plexin A1): acts upstream of or within, IMP (regulates smooth muscle cell migration) PMID:14977921
- Lrp1 (low density lipoprotein receptor-related protein 1): involved in, IEA
- Plau (plasminogen activator, urokinase): involved in, IEA; ISO

Further genes annotated to more specific terms (101):
Ssh1, Ptpn1, Rapgef3, Fgf9, Hdac4, Rps6kb1, Pdgfrb, Fga, Il6st, Itgb3, Igfbp5, Tafa5, Ilk, Tlr2, Smo, Ccl5, Egr1, Bcl2, Myocd, Ppargc1a, Fat1, Arpc2, Serpine1, Coro1b, Gstp1,
Src, Mef2c, Apex1, Pcsk5, Dock5, Gna13, Kcnn4, Nrp1, Igfbp3, Nox4, Igf1, Myh9, Dock4, Xbp1, Mdk, Gna12, Drd4, Atp7a, Adipoq, Ppard, Sema6d, Tpm1, Pdgfd, Tmsb4x, Myc,
Pparg, Tert, Mdm2, Ager, Map3k7, F3, Vtn, S1pr2, Rbpj, Dock7, Tlr4, Pak1, Nr4a3, Foxo4, Ptger4, Crk, Nfe2l2, Rhoa, Cav1, Ptk2, Retn, Nox1, Myo5a, Pde4d, Trib1,
Prkg1, Park7, Stat5b, Agt, Has2, Itga2, Rapgef4, Camk2d, Postn, Ccn4, Bmpr1a, Il18, Ndrg4, P2ry6, Ddr2, Pgr, Adamts1, P2ry2, Pdgfb, Cyp1b1, Aif1, S100a11, Slit2, Gstp2, Iqgap1,
Lpar1
